Organism: Mus musculus
Source: miEAA, GO Annotations indirect mature

microRNAs (4):
- mmu-miR-24-3p
- mmu-miR-324-3p
- mmu-miR-448-3p
- mmu-miR-541-5p

microRNA set: reactive oxygen species biosynthetic process (GO:1903409)
